Organism: Mus musculus
Source: Mouse Genome Informatics, Mammalian Phenotype annotations of single-gene genotypes

Genes whose perturbation gives this phenotype (7):
- Ccn3 (cellular communication network factor 3): Ccn3<tm1Cabo>/Ccn3<+> PMID:18289368; Ccn3<tm1Cabo>/Ccn3<tm1Cabo> PMID:18289368
- Drd2 (dopamine receptor D2): Drd2<tm1Ebo>/Drd2<tm1Ebo> PMID:7566118
- Gal3st1 (galactose-3-O-sulfotransferase 1): Gal3st1<tm1Kho>/Gal3st1<tm1Kho> PMID:11917099
- Gamt (guanidinoacetate methyltransferase): Gamt<tm1Isb>/Gamt<tm1Isb> PMID:15028668
- Nrg1 (neuregulin 1): Nrg1<tm1Lwr>/Nrg1<tm1Lwr> PMID:10707974
- Slc12a6 (solute carrier family 12, member 6): Slc12a6<tm1Tjj>/Slc12a6<tm1Tjj> PMID:14532115
- Stac3 (SH3 and cysteine rich domain 3): Stac3<tm1a(KOMP)Wtsi>/Stac3<tm1a(KOMP)Wtsi> PMID:23818578

Phenotype: limp posture
lack of rigidity of the carriage of the body
Identifier: MP:0001506
Parent terms: is a abnormal posture
